IKZF4 (IKAROS family zinc finger 4)
Homo sapiens, ChEA3 tissue library, breast

Content: genes co-expressed with the factor in samples of this tissue

Co-expressed genes (300):
CLRN1, OR2W6P, RP11-235D19.2, HNRNPKP3, RP11-208C17.4, ELK1P1, RP11-270B14.1, GRM8, CTD-2151A2.2, RP11-168P6.2, OR4U1P, FAM43B, RP11-140I16.2, RPL19P1, PCNPP2, AIFM1P1, CASP1P1, UBE2DNL, LRP4, TSEN15P1, VN1R6P, OR8B10P, RP11-366M4.12, RBPJP7, MEP1B,
CTBP2P5, GAPDHP57, TEP1, DRP2, RP11-552J9.6, RP11-172C16.5, EVPLL, RP11-81A1.3, IQSEC3P1, AC074367.1, STATH, RP11-544A12.5, RP13-177J6.1, RP13-177J6.2, RP11-700E23.3, USP17L19, SNRPCP6, CROCCP5, RP11-548K12.9, AC073464.4, UBE3D, ANKMY1, SPATA31A5, CORO2B, SAXO5,
RP11-434D2.11, RP11-263I1.1, MTCYBP15, MTND4P19, OR8B3, SPHAR, OR5B1P, RP11-375A20.1, RP11-323I15.3, BRDTP1, TBC1D3P4, MPST, CUL4AP1, RP4-533D7.3, CDCA4P3, RP11-34H11.6, TSBP1, AC084121.17, AC004911.2, RPS27P1, PIGFP3, SEC14L4, RP11-170L3.6, AC007064.25, IZUMO3,
OR7E145P, RP11-134G8.2, MTND6P7, WDR70, CNN2P8, MTCYBP27, RP11-359H3.4, RPL7P14, TRIM51HP, YBX1P8, OFD1P6Y, IGHV3OR16-15, RBPJP2, RP11-638I8.1, FKBP4P1, ZFYVE19, GRK7, CNN2P6, RP11-652G5.1, H3P44, SGF29, CARINH, RP11-235E17.5, MYO1A, RPS3AP39,
RP11-174O3.4, OR5B15P, LYZL4, RPL7P53, IAPP, RPL23AP84, RP11-498D10.8, RP11-84O12.2, PRM1, ITGAD, TRBV6-8, DMRTC2, CMA1, AK3P4, C19orf81, TBC1D3P3, RP11-1348G14.7, NTF6A, CH17-38B12.4, ASS1P5, SLC10A3, DCLK3, CTC-559E9.12, RWDD2A, NEDD9,
GAGE12C, GAGE12D, SHC1P2, RBPJP6, OR2B8, GDPD3, RP4-604G5.3, FHL5, RP11-159H22.1, RP11-15H7.2, CTD-2089O24.2, MAPK6P4, HSPA8P16, TSPAN16, OR9A3P, BPIFA3, GXYLT1P5, CYP4F60P, AKT2, RPS7P5, RP11-40G16.1, RP11-665E10.1, RP11-702C7.1, RP11-158O16.1, RP11-434D2.8,
RP11-310N16.1, AC004129.9, OR8B2, RDM1, TPMT, ZMYND19P1, MTND6P15, RFT1, CTNNA1P1, RP11-101E19.8, RPL23AP45, DIRAS2, GPX6, RNF121, PRR14, CD33, HNRNPA1P42, RP13-672B3.2, RP11-696L21.2, PACRG, RP11-562A8.1, CRTC1, PRAC2, RPL3P2, ZNF285CP,
FRRS1L, LIPI, RPL7P48, AC074019.2, PRPSAP1, RPS17P14, IGKV3D-31, RP11-434D2.10, NUAK2, ANKRD60, TAGLN2, CR1, RP5-837I24.5, RP13-383K5.4, FBXO11, RP11-198M15.1, DMRT2, BTF3P6, PCCA, ZNF72BP, USP41P, CASP1P2, NSUN5, TOMM20P4, RP11-305L7.5,
CLCN2, GPR149, SLC13A2, PRAMEF36P, HLA-W, ARHGAP28, TRIM66, LINC00431, TERB1, TRBV6-3, NCR1, AP000687.1, RPL23AP76, SEPSECS, ABHD12, ZNF800, USP47, ABC7-42404400C24.1, RP11-532L16.1, OR2H1, NME7, KCNK10, AOX2P, DRICH1, RP11-254G11.1,
MTND6P12, PEAK1, TPTE2P1, STARD9, RP11-45H22.1, CSMD2, CYP4F32P, EDDM3A, IMMP1L, TRBV25-1, HPS4, CTD-3006G17.2, SHLD1, TOMM20P3, RPL7P15, RP11-369K16.1, RPL21P111, HNRNPA1P6, CYP4F25P, ADGRD2, RP11-473P24.2, CTC-479C5.12, YAF2, BCAS4, PPBPP1,
ECT2L, ZNF414, DPEP2, RPL21P119, PRSS37, RP11-754I20.3, MEX3C, SDR39U1, ZPR1P1, LURAP1, RPL7P36, RPL7P16, BLK, INTS4, OR51E2, VPS33B, CDH23, CTC-470C15.1, SPSB4, ZNF75BP, CYP2C19, FBXO5, SHISAL2A, TRBV11-3, RP11-73E6.2,
RPAP1, UBE2G1, RPL23AP24, USP17L21, STARP1, EIF3G, AC008132.14, LRRC43, KLKP1, RP11-220I1.4, PDCL, AC156455.2, BLOC1S4, RP11-325K19.2, RP11-586D19.1, CSTL1, OR4G1P, SLC12A8, REDIC1, AC144838.3, LNPEP, CMTM1, CCR6, HNRNPA1P50, USP8
